causal
Homo sapiens, Harmonizome dataset GeneRIF Biological Term Annotations

Set type: biological term
Association: gene-biological term associations from literature-supported statements describing functions of genes
Measurement: association by literature curation

Genes (277):
ABCB1, ABCC1, ACD, ACHE, ACTB, ADAM33, ADH1C, ADIPOQ, ADIPOR1, ADIPOR2, AGER, AHSG, AKR1D1, ALDH1A2, ALDH2, AMN, APC, APOB, APOC3, APOE, APOL1, ATM, ATP13A2, ATP1A2, AURKA,
AUTS2, BANF1, BCL2L11, BCR, BGLAP, BRCA1, BRCA2, BZW1, CACNA1G, CARD14, CASR, CAVIN4, CBLIF, CD22, CD38, CDH1, CDKN1A, CDKN2A, CEP152, CFH, CFTR, CHD7, CNGA3, CNGB3, CNTN4,
COL10A1, COL15A1, COL9A2, CP, CPLANE1, CRLF2, CRP, CRYGC, CSH1, CST3, CTLA4, CTNNA3, CUBN, CXCL8, CXCR4, CYLD, CYP11A1, CYP1B1, CYP27A1, CYP27B1, CYP2W1, DCDC2, DEXI, DMBT1, DRD3,
DUX4L1, E2F7, EDN1, ELAVL1, ERCC4, ERN1, EXT1, EXT2, FADS3, FAN1, FANCA, FCN2, FGA, FGB, FGF7, FGG, FLNB, FMR1, FOXC1, FOXM1, FOXO1, FOXO3, GALT, GATA6, GBA1,
GCK, GGT1, GHRL, GIGYF2, GJA8, GLA, GNMT, GREM1, GRN, GSDMB, GSTM1, GSTT1, HCG9, HCRT, HGF, HLA-B, HLA-C, HLA-DRB1, HLA-G, HMGB1, HNF4A, HORMAD1, HTR1A, HTRA1, ICAM1,
IGF1R, IGF2, IL21, IL23R, IL24, IL33R, IL6, IMPG1, IMPG2, INSR, IRF5, IRGM, IRS1, ITGAM, JAK2, KCNA3, KCND2, KIAA0040, KIF3A, KL, KLK3, KRAS, LEP, LMNA, LOX,
LOXL1, LPA, LPL, LRSAM1, MACC1, MAG, MAPT, MBD3, MBD5, MBL2, MC4R, MDM2, MEN1, MET, MIF, MIR143, MIR155, MMP13, MMP2, MMP8, MMP9, MPC1, MPO, MSMB, MTHFR,
MTR, MYC, NEWENTRY, NOG, NOS3, NPPA, NPR2, NR1H3, NR4A1, NR4A2, NRG1, NXPH1, OCM, ODC1, OGG1, OPA1, ORMDL3, OTX2, P2RX7, PALB2, PARK7, PAX2, PAX4, PAX6, PCLO,
PHF3, PIK3CB, PON1, PPARGC1A, PPP2R2B, PRAME, PRDM5, PRKN, PRPS1L1, PRRT2, PRSS56, PTGS2, PTP4A1, PTPN11, PTPN13, PTPN22, PTPRC, PTPRH, PTX3, RAC1, RAC2, RAD51, RAD52, RAD54L, RAG1,
RASSF1, RB1, RETREG2, RNF170, RPA3, RPE65, RUNX1, RUNX1T1, RYR1, SAA1, SCN9A, SFTPB, SH3TC2, SHBG, SHC2, SKIC2, SLC12A3, SLC34A3, SLC6A4, SLPI, SMCHD1, SNAP29, SNCA, SOD1, SPTBN1,
SQSTM1, SST, STIM1, STX2, TAC1, TCF19, TCF4, TIAM1, TLR4, TNF, TNFRSF1A, TNFSF4, TP53, TP63, TRPA1, UCHL1, USF1, VDAC1, VEGFA, VHL, VPS13B, VWF, WFS1, WNT1, ZIC1,
ZNF644, ZPBP2
